# VAX1 (ventral anterior homeobox 1)

Organism: Homo sapiens
Source: ChEA3 tissue library, other lower GI
Content: genes co-expressed with the factor in samples of this tissue

Co-expressed genes (300):
TFF1, AHCYP7, RHBDF1P1, ANXA10, GRM8, CLDN18, AHCYP2, CABP2, RP5-837J1.1, AHCYP5, FOXQ1, PA2G4P1, PRSS3P3, ALDH7A1P3, RP11-543E8.2, KRT8P10, C1QBPP2, SLC25A5P8, AMY2B, RPS23P7, CELA3B, CPA2, PRSS1, CPA1, CELA3A,
CELA2B, EIF5P1, PRSS3P2, PNLIPRP1, RP11-329A14.2, RP3-406A7.1, RPS15AP25, RPSAP28, RP4-800G7.1, RP4-803A2.1, AC108039.1, PRSS3P5, PNLIP, CTRL, EEF1A1P27, AC114755.4, RP5-1108M17.5, MTHFD2P5, CELA1, RPS15AP9, NUCLEOLINP2, PRSS3P4, BARHL2, RPS7P6, NDUFB9P2,
RP11-334L9.1, PRSS3P1, HINT1P2, RPSAP23, RP11-107C16.2, RP11-28P17.3, NOTCH2, NEUROG1, RBMXL3, AHCYP8, CBLIF, RP3-426I6.2, BTF3P9, RPSAP31, MT1P3, PHF2P2, RPL7P5, AC234582.1, PAX3, RP11-481K9.4, AC099535.4, RP11-77P16.1, ARL2BPP2, LIPF, GS1-590J6.2,
BUD31P2, CCKAR, AC005229.5, RP11-92C4.4, RP6-29D12.3, RPL36AP6, AC017079.3, KIF13A, RP11-166J22.1, FTLP15, OTX2, RP11-147K6.2, RP11-759L5.2, RP5-836E8.1, PSCA, EEF1A1P15, SHC1P1, RPSAP25, COL4A5, BZW1P1, RP11-467N20.7, RP13-75G22.1, CTC-412M14.6, CDK7P1, AC000077.2,
F5, RP11-396C23.3, RP11-109P14.8, MRPL2P1, DPP3P1, EEF1A1P10, HTR2C, TPT1P13, FAF2P1, RP11-286H14.4, MUC6, AC006445.6, CEMIP, NCAN, SLC39A12, MUC5AC, RP6-191P20.3, AIFM3, PLXNA4, RP11-716A19.3, SAR1AP1, RPLP0P11, RP11-322A17.1, RP11-958J22.2, CLIC6,
AC005014.5, SBF1P1, INSR, RPL17P51, RP11-241F15.9, RP11-136G2.1, ATP5MC2P1, PES1P2, FLT1P1, PCDHGB6, SLC13A4, ITGB3, CORO1C, RPS16P9, RP11-39C10.1, SOX1, MXRA5, PPP1R12BP2, COL4A6, RP11-505K9.3, RPL10L, PPIL1P1, PAICSP2, CTD-2122P11.1, DNM1P47,
ASS1P6, TTR, CCT4P1, PLS3, RP1-319M7.2, AKR1C1, C10orf90, RP3-510O8.3, IRS4, MGAT5, NECAP1P1, RP11-59O2.1, HNRNPH1P2, STYXL2, GAPDHP51, ABHD2, PDIA2, CRIM1, RP11-429H5.1, CTA-714B7.4, RFX8, ATP4B, SPRR2D, RP11-355K23B.1, RP11-352B15.5,
FXYD6P1, CLIC1P1, OR5M6P, CYP4F27P, LRRC38, EXT2, RGS21, RP11-560G2.2, RP11-468N14.10, NACA3P, NECAP1P2, HLA-DRB8, OR7E105P, PGDP1, RP11-571E6.1, HNRNPA1P24, SNRPGP8, SLIT2, PRKAR1AP1, LIPM, PPIAP30, OR10N1P, XAGE1B, XAGE1A, IGHV3OR16-8,
CAPN2, IGHV3OR16-10, CTD-2501O3.2, CFL1P4, SPANXA1, SPANXA2, HNRNPA3P16, PABPC1P10, SDC4P, LA16C-3G11.7, RP11-313E4.1, ARHGEF12, AL691477.1, PPP4R1, MTCO3P5, SERPINE2, RP11-305L7.5, CES1P2, C1DP2, SOX14, RP11-667M19.4, CTD-2620I22.2, SAMD4A, PALM2AKAP2, CYCSP42,
APCDD1L, IGKV1-13, RP11-447H19.4, TULP3P1, MFRP, HNRNPA1P18, AC009502.1, FARSBP1, RP11-343B5.1, TNFRSF21, RASSF3, RP11-672L10.5, DACT1, EEF1A1P5, TRIO, RP11-463C8.4, KRT79, RP11-204K16.1, TFF2, DYNLL1P3, RP11-459O16.7, MAGEB2, SLC26A9, OR2L2, IGLV2-33,
AMELX, NKD1, CALCA, SPANXB1, PTMAP6, AC008171.1, RAB1C, RP11-1379J22.7, RP11-342M1.7, BLOC1S2P1, PCOLCE2, CEMIP2, CTC-470E21.1, RP1-15D7.1, RP11-1137G4.4, NFE2L3, RP11-641C17.1, WIF1, GRB10, RPL23AP39, ATP4A, UGT2B26P, GALNT10, RP11-451J24.1, CAMSAP1,
INS, MTCYBP5, GLS2, HIPK1, RP11-524C21.1, KDM3B, TBX15, RP11-347C18.1, MSNP1, AMH, AC006026.9, AC133644.3, RP11-129H15.4, NUTM2G, ATP5F1BP1, AHNAK, OXSR1, CTA-444M12.3, DENND5A, CD44, OR2AG2, TMSB10P2, SDHDP2, LCE3D, OR13E1P
